Organism: Homo sapiens
Source: miEAA, miRTarBase mature

microRNAs (18):
- hsa-miR-6742-5p
- hsa-miR-378a-5p
- hsa-miR-1207-5p
- hsa-miR-4767
- hsa-miR-4497
- hsa-miR-6820-5p
- hsa-miR-6077
- hsa-miR-7704
- hsa-miR-663a
- hsa-miR-92a-2-5p
- hsa-miR-484
- hsa-miR-615-5p
- hsa-miR-6787-5p
- hsa-miR-1908-5p
- hsa-miR-218-5p
- hsa-miR-6134
- hsa-miR-9500
- hsa-miR-4763-3p

microRNA set: SDF4
